GO term: transcription repressor complex
Species: Escherichia coli K-12
Database: Gene Ontology annotations
Description: A protein complex that possesses activity that prevents or downregulates transcription.
Identifier: GO:0017053
Synonyms: transcription factor inhibitor complex; transcriptional repressor complex
Parent terms: is a transcription regulator complex
Child terms with annotated genes: H-NS-Cnu complex (2); toxin-antitoxin complex (24)
Aspect: cellular component
Evidence codes: IDA direct assay; IMP mutant phenotype

Genes annotated directly (1):
- birA (DNA-binding transcriptional repressor/biotin-): part of, IDA PMID:10497026; IMP PMID:11124029

Further genes annotated to more specific terms (26):
- chpB (endoribonuclease toxin ChpB)
- chpS (ChpS antitoxin of the ChpB-ChpS toxin-antitoxin system)
- cnu (H-NS- and StpA-binding protein)
- dinJ (antitoxin/DNA-binding transcriptional repressor DinJ)
- H-NS
- hicA (mRNA interferase toxin HicA)
- hicB (antitoxin of the HicA-HicB toxin-antitoxin system/ DNA-binding transcriptional repressor HicB)
- higA (antitoxin/DNA-binding transcriptional repressor HigA)
- higB (ribosome-dependent mRNA interferase toxin HigB)
- hipA (serine/threonine-protein kinase toxin HipA)
- hipB (antitoxin/DNA-binding transcriptional repressor HipB)
- mazE (antitoxin of the MazF-MazE toxin-antitoxin system MazE)
- mazF (endoribonuclease toxin MazF)
- mqsA (antitoxin of the MqsRA TA system/DNA-binding transcriptional repressor MqsA)
- mqsR (mRNA interferase toxin MqsR)
- prlF (antitoxin PrlF)
- relB (antitoxin/DNA-binding transcriptional repressor RelB)
- relE (mRNA interferase toxin RelE)
- rnlA (RNase LS, toxin of the RnlAB toxin-antitoxin system)
- rnlB (antitoxin RnlB)
- yafN (antitoxin YafN)
- yafO (ribosome-dependent mRNA interferase toxin YafO)
- yafQ (ribosome-dependent mRNA interferase toxin YafQ)
- yefM (YefM antitoxin of the YoeB-YefM toxin-antitoxin pair and DNA binding transcriptional repressor)
- yhaV (ribosome-dependent mRNA interferase toxin YhaV)
- yoeB (ribosome-dependent mRNA interferase toxin YoeB)
